Drugs and their targets in the Therapeutic Target Database (DSigDB)
Organism: Homo sapiens

Inosinic acid: inhibitor of PYGM, HPRT1, IMPDH2
nojirimycine tetrazole: inhibitor of PYGM, LCT
N'-PYRIDOXYL-LYSINE-5'-MONOPHOSPHATE: inhibitor of PYGM, ODC1
OLEANOLIC ACID: inhibitor of PYGM, PTPN1
zorubicine: inhibitor of RAB9A
UNII-ZN90E4027M: drug s of RAF1
L-790070: inhibitor of RAF1
RAF265: drug s of RAF1
CHEMBL216668: inhibitor of RAF1
LGX-818: drug s of RAF1
SureCN6660879: inhibitor of RAF1, MAPK3
LG 100268: agonist of RARA; drug s of RARA
Tamibarotene: drug s of RARA
Alitretinoin: agonist of RARA, RARG; drug s of RARA
TTNPB: inhibitor of RARB
tazarotene: drug s of RARG
CHEMBL77961: inhibitor of RARG
BMS184394: inhibitor of RARG
DODECYL-ALPHA-D-MALTOSIDE: inhibitor of RARG
cd564: inhibitor of RARG
Retinoic acid: agonist of RARG
Isohelenin: inhibitor of RELA
helenalinmethacrylate: inhibitor of RELA
Rocaglamide: inhibitor of RELA
triptolide: inhibitor of RELA
Pyrrolidine dithiocarbamate: inhibitor of RELA
Enhydrin: inhibitor of RELA
AC1LEORR: inhibitor of RELA
artobiloxanthone: inhibitor of RELA
CHEMBL270799: inhibitor of RELA
4,5-isobudlein A: inhibitor of RELA
3,4-epoxydehydroleucodin: inhibitor of RELA
5-bromo-N-quinolin-8-ylthiophene-2-sulfonamide: inhibitor of RELA
CHEMBL257446: inhibitor of RELA
Artorigidin A: inhibitor of RELA
CHEMBL364742: inhibitor of RELA
2beta-methoxy-2-deethoxyphantomolin: inhibitor of RELA
centratherin: inhibitor of RELA
CHEMBL540966: inhibitor of RELA
helenalin-2-methylbutyrate: inhibitor of RELA
